Relations of Homo sapiens MAP3K19 in MSigDB transcription factor motif sets, through Pathway Commons

MAP3K19 has its expression controlled by NR3C1; TCF3.